# voltage-gated calcium channel activity involved in AV node cell action potential

Organism: Canis lupus familiaris
Source: Gene Ontology annotations
Aspect: molecular function
Evidence codes: IEA electronic annotation

Enables the transmembrane transfer of a calcium ion by a voltage-gated channel across the plasma membrane of an AV node cardiac muscle cell that contributes to the depolarization phase of an action potential. A voltage-gated channel is a channel whose open state is dependent on the voltage across the membrane in which it is embedded.

Genes annotated directly (1):
- CACNB2 (calcium voltage-gated channel auxiliary subunit beta 2): contributes to, IEA

Identifier: GO:0086056
Synonyms: voltage-gated calcium channel activity involved in atrioventricular node cardiac muscle cell action potential; voltage-gated calcium channel activity involved in AV node cardiac muscle cell action potential
Parent terms: is a voltage-gated calcium channel activity involved in cardiac muscle cell action potential
